Granulocytic-UNK, Bone marrow
Homo sapiens, CellMarker 2.0

Papers: Hematopoietic differentiation is characterized by a transient peak of entropy at a single-cell level. BMC biology 2022 (PMID 35260165)
Tissue: Bone marrow
Condition: normal

Marker genes (3):
- LYZ (lysozyme): experiment (PMID 35260165)
- MPO (myeloperoxidase): experiment (PMID 35260165)
- RETN (resistin): experiment (PMID 35260165)
